# autosomal dominant distal hereditary motor neuronopathy 13

Organism: Homo sapiens
Source: Alliance of Genome Resources disease annotations
Evidence codes: IAGP association of genotype and phenotype

An autosomal dominant distal hereditary motor neuronopathy that is characterized by distal muscle weakness and atrophy affecting both the upper and lower limbs, resulting in difficulty walking and poor fine hand motor skills and that has material basis in heterozygous mutation in the BSCL2 gene on chromosome 11q12.

Associated genes (1):
- BSCL2 (BSCL2 lipid droplet biogenesis associated, seipin): implicated, IAGP

Identifier: DOID:0081401
Synonyms: DHMN5C; DHMN VC; distal hereditary motor neuronopathy, Harding type VC; Distal Hereditary Motor Neuronopathy Type 5C; distal hereditary motor neuronopathy type VC; distal hereditary motor neuropathy, Harding type VC
Parent terms: is a autosomal dominant distal hereditary motor neuronopathy
